microRNA set: PTP4A1P1
Species: Homo sapiens
Database: miEAA, NPInter mature

microRNAs (5):
hsa-miR-532-3p, hsa-miR-3139, hsa-miR-16-1-3p, hsa-miR-301b-3p, hsa-miR-152-3p
